# nephronophthisis 2

Organism: Xenopus laevis
Source: Alliance of Genome Resources disease annotations
Evidence codes: IEA electronic annotation

A nephronophthisis that has material basis in homozygous or compound heterozygous mutation in the INVS gene on chromosome 9q31.

Associated genes (2):
- invs.S (inversin S homeolog): implicated via orthology, IEA based on INVS (Hsa)
- invs.L (inversin L homeolog): implicated via orthology, IEA based on INVS (Hsa)

Identifier: DOID:0111113
Synonyms: infantile nephronophthisis; infantile nephronophthisis 2; NPH2; NPHP2
Parent terms: is a nephronophthisis
